MP_ABNORMAL_KIDNEY_MESENCHYME_MORPHOLOGY
Mus musculus, MSigDB 2026.2.Mm, Mammalian Phenotype Ontology

any structural anomaly of the embryonic connective tissue made up of loosely aggregated mesenchymal cells, supported by interlaminar jelly, that gives rise to the developing kidney

Exact source: MP:0010985

Members (28):
Wt1, Fras1, Ret, Bmp7, Gdnf, Pax2, Cdh4, Osr1, Pbx1, Ptgs2, Mycn, Bcl2, Eya1, Emx2, Foxd1, Wnt4, Bmp4, Lgr4, Amer1, Ctnnbip1, Tcf21, Sall1, Trps1, Dlg1, Ilk,
Fgfrl1, Grem1, Lrp4
